Organism: Homo sapiens
Source: miEAA, miRWalk Pathways mature

microRNAs (131):
hsa-let-7b-5p, hsa-let-7c-5p, hsa-let-7d-5p, hsa-miR-1-3p, hsa-miR-100-5p, hsa-miR-101-3p, hsa-miR-106a-5p, hsa-miR-106b-5p, hsa-miR-107, hsa-miR-10b-5p, hsa-miR-1180-3p, hsa-miR-122-5p, hsa-miR-1226-3p, hsa-miR-1236-3p, hsa-miR-124-3p, hsa-miR-125a-5p, hsa-miR-125b-5p, hsa-miR-126-3p, hsa-miR-128-3p, hsa-miR-129-5p, hsa-miR-130a-3p, hsa-miR-130b-3p, hsa-miR-130b-5p, hsa-miR-133a-3p, hsa-miR-134-5p,
hsa-miR-140-5p, hsa-miR-144-3p, hsa-miR-145-5p, hsa-miR-146a-5p, hsa-miR-147a, hsa-miR-148b-3p, hsa-miR-150-5p, hsa-miR-151a-5p, hsa-miR-155-5p, hsa-miR-15a-5p, hsa-miR-15b-5p, hsa-miR-16-5p, hsa-miR-17-5p, hsa-miR-181a-5p, hsa-miR-181b-5p, hsa-miR-181c-5p, hsa-miR-181d-5p, hsa-miR-182-5p, hsa-miR-183-5p, hsa-miR-184, hsa-miR-186-5p, hsa-miR-18a-3p, hsa-miR-18a-5p, hsa-miR-192-5p, hsa-miR-193b-3p,
hsa-miR-195-5p, hsa-miR-196a-5p, hsa-miR-199a-3p, hsa-miR-199a-5p, hsa-miR-19a-3p, hsa-miR-19b-3p, hsa-miR-200a-3p, hsa-miR-200b-3p, hsa-miR-200c-3p, hsa-miR-204-5p, hsa-miR-205-5p, hsa-miR-20a-5p, hsa-miR-20b-5p, hsa-miR-21-5p, hsa-miR-214-3p, hsa-miR-215-5p, hsa-miR-218-5p, hsa-miR-22-3p, hsa-miR-221-3p, hsa-miR-223-3p, hsa-miR-224-5p, hsa-miR-23a-3p, hsa-miR-23b-3p, hsa-miR-24-3p, hsa-miR-26a-5p,
hsa-miR-26b-5p, hsa-miR-27b-3p, hsa-miR-28-5p, hsa-miR-29b-3p, hsa-miR-29c-3p, hsa-miR-301a-3p, hsa-miR-302c-3p, hsa-miR-302d-3p, hsa-miR-30a-5p, hsa-miR-30b-5p, hsa-miR-30c-5p, hsa-miR-30d-5p, hsa-miR-320a-3p, hsa-miR-324-3p, hsa-miR-324-5p, hsa-miR-326, hsa-miR-330-3p, hsa-miR-331-3p, hsa-miR-335-5p, hsa-miR-34a-5p, hsa-miR-34b-3p, hsa-miR-34b-5p, hsa-miR-34c-5p, hsa-miR-361-3p, hsa-miR-361-5p,
hsa-miR-372-3p, hsa-miR-373-3p, hsa-miR-375-3p, hsa-miR-378a-3p, hsa-miR-383-5p, hsa-miR-424-5p, hsa-miR-449a, hsa-miR-454-3p, hsa-miR-455-3p, hsa-miR-483-3p, hsa-miR-484, hsa-miR-489-3p, hsa-miR-503-5p, hsa-miR-504-5p, hsa-miR-520g-3p, hsa-miR-520h, hsa-miR-532-3p, hsa-miR-615-3p, hsa-miR-7-5p, hsa-miR-744-5p, hsa-miR-766-3p, hsa-miR-769-5p, hsa-miR-877-5p, hsa-miR-9-5p, hsa-miR-92a-3p,
hsa-miR-92b-3p, hsa-miR-93-3p, hsa-miR-93-5p, hsa-miR-940, hsa-miR-941, hsa-miR-98-5p

microRNA set: WP1591 Heart Development
